microRNA set: GO0005168 neurotrophin trka receptor binding
Species: Mus musculus
Database: miEAA, miRWalk GO mature

microRNAs (6):
- mmu-miR-324-3p
- mmu-mir-29a
- mmu-miR-15a-5p
- mmu-miR-297a-5p
- mmu-miR-425-5p
- mmu-miR-340-5p
